Organism: Homo sapiens
Source: GenCC gene-disease validity submissions

Genes (1):
- TEX11 (testis expressed 11): moderate (x-linked, Ambry Genetics); strong (x-linked, Labcorp Genetics (formerly Invitae)) PMID:18316482 PMID:25970010

Disease: spermatogenic failure, X-linked, 2
Identifier: MONDO:0010647
